cytochrome-c oxidase activity
Homo sapiens, Harmonizome dataset GO Molecular Function Annotations 2023

Catalysis of the reaction: 4 ferrocytochrome c + O2 + 4 H+ = 4 ferricytochrome c + 2 H2O. (Gene Ontology, GO_0004129)

Link: http://amigo.geneontology.org/amigo/term/GO:0004129
Set type: molecular function
Association: gene-molecular function associations from curated gene annotations
Measurement: association by literature curation

Genes (13):
COX15, COX4I1, COX4I2, COX5A, COX5B, COX6B1, COX7A1, COX7A2L, COX7B, COX7C, COX8A, CYB5A, MTCO2P12
